# inositol tetrakisphosphate 1-kinase activity (GO:0047325)

Organism: Gallus gallus
Source: miEAA, GO Annotations indirect mature

microRNAs (2):
- gga-miR-199-5p
- gga-miR-23b-5p
